Organism: Saccharomyces cerevisiae S288C
Source: Saccharomyces Genome Database phenotype annotations

Genes whose perturbation gives this phenotype (122):
- ACS1 (acetate--CoA ligase 1): null, systematic mutation set PMID:24721214
- AHC2 (Ahc2p): null, systematic mutation set PMID:24721214
- AMN1 (Amn1p): null, systematic mutation set PMID:24721214
- ARA1 (D-arabinose 1-dehydrogenase (NAD(P)(+)) ARA1): null, systematic mutation set PMID:24721214
- ARP1 (actin-related protein 1): null, systematic mutation set PMID:24721214
- ATF2 (alcohol O-acetyltransferase): null, systematic mutation set PMID:24721214
- ATG15 (triglyceride lipase ATG15): null, systematic mutation set PMID:24721214
- ATG33 (Atg33p): null, systematic mutation set PMID:24721214
- ATP10 (Atp10p): null, systematic mutation set PMID:24721214
- ATP15 (F1F0 ATP synthase subunit epsilon): null, systematic mutation set PMID:24721214
- BEM1 (phosphatidylinositol-3-phosphate-binding protein BEM1): null, systematic mutation set PMID:24721214
- BOP2 (Bop2p): null, systematic mutation set PMID:24721214
- BRE4 (Bre4p): null, systematic mutation set PMID:24721214
- BUD4 (Bud4p): null, systematic mutation set PMID:24721214
- CAX4 (dolichyldiphosphatase): null, systematic mutation set PMID:24721214
- CHS3 (chitin synthase CHS3): null, systematic mutation set PMID:24721214
- CIS3 (Cis3p): null, systematic mutation set PMID:24721214
- COQ10 (ubiquinone-binding protein COQ10): null, systematic mutation set PMID:24721214
- COQ5 (2-hexaprenyl-6-methoxy-1,4-benzoquinone methyltransferase): null, systematic mutation set PMID:24721214
- COQ9 (ubiquinone biosynthesis protein COQ9): null, systematic mutation set PMID:24721214
- COR1 (ubiquinol--cytochrome-c reductase subunit COR1): null, systematic mutation set PMID:24721214
- CPP3 (cysteine-rich palmitoylated domain-containing protein CPP3): null, systematic mutation set PMID:24721214
- CRN1 (coronin): null, systematic mutation set PMID:24721214
- CSG2 (mannosylinositol phosphorylceramide synthase regulatory subunit): null, systematic mutation set PMID:24721214
- DAT1 (Dat1p): null, systematic mutation set PMID:24721214
- DOC1 (anaphase promoting complex subunit DOC1): null, systematic mutation set PMID:24721214
- DOT6 (Dot6p): null, systematic mutation set PMID:24721214
- ETR1 (enoyl-): null, systematic mutation set PMID:24721214
- FPS1 (Fps1p): null, systematic mutation set PMID:24721214
- GAL80 (transcription regulator GAL80): null, systematic mutation set PMID:24721214
- GOR1 (glyoxylate reductase): null, systematic mutation set PMID:24721214
- GPA2 (guanine nucleotide-binding protein subunit alpha): null, systematic mutation set PMID:24721214
- GRE3 (trifunctional aldehyde reductase/xylose reductase/glucose 1-dehydrogenase (NADP(+))): null, systematic mutation set PMID:24721214
- GSH2 (glutathione synthase): null, systematic mutation set PMID:24721214
- GTO3 (omega-class glutathione transferase): null, systematic mutation set PMID:24721214
- HTA1 (histone H2A): null, systematic mutation set PMID:24721214
- IMP2 (endopeptidase catalytic subunit): null, systematic mutation set PMID:24721214
- IWR1 (Iwr1p): null, systematic mutation set PMID:24721214
- LAT1 (dihydrolipoyllysine-residue acetyltransferase): null, systematic mutation set PMID:24721214
- LDS2 (Lds2p): null, systematic mutation set PMID:24721214
- LUG1 (Lug1p): null, systematic mutation set PMID:24721214
- MAG1 (DNA-3-methyladenine glycosylase II): null, systematic mutation set PMID:24721214
- MIP1 (DNA-directed DNA polymerase gamma MIP1): null, systematic mutation set PMID:24721214
- MNR2 (putative Mg(2+) transporter MNR2): null, systematic mutation set PMID:24721214
- MRP51 (mitochondrial 37S ribosomal protein bS1m MRP51): null, systematic mutation set PMID:24721214
- MRPL31 (mitochondrial 54S ribosomal protein mL60 MRPL31): null, systematic mutation set PMID:24721214
- MRPL33 (mitochondrial 54S ribosomal protein uL30m MRPL33): null, systematic mutation set PMID:24721214
- MRPS5 (mitochondrial 37S ribosomal protein uS5m MRPS5): null, systematic mutation set PMID:24721214
- MRX14 (mitochondrial 54S ribosomal protein bL34m MRX14): null, systematic mutation set PMID:24721214
- MSS18 (Mss18p): null, systematic mutation set PMID:24721214
- MSS51 (Mss51p): null, systematic mutation set PMID:24721214
- MZM1 (Mzm1p): null, systematic mutation set PMID:24721214
- NYV1 (Nyv1p): null, systematic mutation set PMID:24721214
- OAF1 (oleate-activated transcription factor OAF1): null, systematic mutation set PMID:24721214
- OSH2 (oxysterol-binding protein related protein OSH2): null, systematic mutation set PMID:24721214
- PAC1 (Pac1p): null, systematic mutation set PMID:24721214
- PBP1 (Pbp1p): null, systematic mutation set PMID:24721214
- PCP1 (rhomboid protease PCP1): null, systematic mutation set PMID:24721214
- PET100 (Pet100p): null, systematic mutation set PMID:24721214
- PET122 (Pet122p): null, systematic mutation set PMID:24721214
- PPA2 (inorganic diphosphatase PPA2): null, systematic mutation set PMID:24721214
- PRM7 (pheromone-regulated protein PRM7): null, systematic mutation set PMID:24721214
- PRO2 (glutamate-5-semialdehyde dehydrogenase): null, systematic mutation set PMID:24721214
- QRI5 (mitochondrial 37S ribosomal protein mS38 QRI5): null, systematic mutation set PMID:24721214
- RAD33 (Rad33p): null, systematic mutation set PMID:24721214
- RAS1 (Ras family GTPase RAS1): null, systematic mutation set PMID:24721214
- RCR2 (Rcr2p): null, systematic mutation set PMID:24721214
- RPL35A (60S ribosomal protein uL29 RPL35A): null, systematic mutation set PMID:24721214
- RPL40A (ubiquitin-60S ribosomal protein eL40 RPL40A fusion protein): null, systematic mutation set PMID:24721214
- RPN10 (proteasome regulatory particle base subunit RPN10): null, systematic mutation set PMID:24721214
- RRG8 (Rrg8p): null, systematic mutation set PMID:24721214
- RSM19 (mitochondrial 37S ribosomal protein uS19m RSM19): null, systematic mutation set PMID:24721214
- RSM26 (mitochondrial 37S ribosomal protein mS42 RSM26): null, systematic mutation set PMID:24721214
- RSM27 (mitochondrial 37S ribosomal protein mS33 RSM27): null, systematic mutation set PMID:24721214
- RTC1 (Rtc1p): null, systematic mutation set PMID:24721214
- RXT2 (Rxt2p): null, systematic mutation set PMID:24721214
- SAE3 (Sae3p): null, systematic mutation set PMID:24721214
- SDD2 (Sdd2p): null, systematic mutation set PMID:24721214
- SHE4 (She4p): null, systematic mutation set PMID:24721214
- SKA1 (Ska1p): null, systematic mutation set PMID:24721214
- SNQ2 (ATP-binding cassette transporter SNQ2): null, systematic mutation set PMID:24721214
- SOV1 (Sov1p): null, systematic mutation set PMID:24721214
- SSE2 (adenyl-nucleotide exchange factor SSE2): null, systematic mutation set PMID:24721214
- TAE1 (N-terminal protein methyltransferase): null, systematic mutation set PMID:24721214
- TOP3 (DNA topoisomerase 3): null, systematic mutation set PMID:24721214
- TRF5 (non-canonical poly(A) polymerase TRF5): null, systematic mutation set PMID:24721214
- TSA1 (thioredoxin peroxidase TSA1): null, systematic mutation set PMID:24721214
- TSA2 (thioredoxin peroxidase TSA2): null, systematic mutation set PMID:24721214
- UFO1 (SCF ubiquitin ligase complex subunit UFO1): null, systematic mutation set PMID:24721214
- UGO1 (mitofusin complex protein UGO1): null, systematic mutation set PMID:24721214
- VBA1 (Vba1p): null, systematic mutation set PMID:24721214
- VPS1 (dynamin-like GTPase VPS1): null, systematic mutation set PMID:24721214
- VPS74 (Vps74p): null, systematic mutation set PMID:24721214
- XYL2 (D-xylulose reductase XYL2): null, systematic mutation set PMID:24721214
- YBL044W (uncharacterized protein): null, systematic mutation set PMID:24721214
- YBL083C: null, systematic mutation set PMID:24721214
- YDR003W-A (uncharacterized protein): null, systematic mutation set PMID:24721214
- YDR048C: null, systematic mutation set PMID:24721214
- YDR193W: null, systematic mutation set PMID:24721214
- YER181C (uncharacterized protein): null, systematic mutation set PMID:24721214
- YGR011W: null, systematic mutation set PMID:24721214
- YGR035C (uncharacterized protein): null, systematic mutation set PMID:24721214
- YHR139C-A (uncharacterized protein): null, systematic mutation set PMID:24721214
- YHR175W-A (uncharacterized protein): null, systematic mutation set PMID:24721214
- YJR128W (uncharacterized protein): null, systematic mutation set PMID:24721214
- YKR018C (uncharacterized protein): null, systematic mutation set PMID:24721214
- YLR296W (uncharacterized protein): null, systematic mutation set PMID:24721214
- YML053C (uncharacterized protein): null, systematic mutation set PMID:24721214
- YML083C (uncharacterized protein): null, systematic mutation set PMID:24721214
- YMR158W-B: null, systematic mutation set PMID:24721214
- YNL089C: null, systematic mutation set PMID:24721214
- YOL014W (uncharacterized protein): null, systematic mutation set PMID:24721214
- YOR277C: null, systematic mutation set PMID:24721214
- YPL077C (uncharacterized protein): null, systematic mutation set PMID:24721214
- YPL199C (Smr domain-containing protein): null, systematic mutation set PMID:24721214
- YPR012W: null, systematic mutation set PMID:24721214
- YPR195C (uncharacterized protein): null, systematic mutation set PMID:24721214
- YPT11 (Rab family GTPase YPT11): null, systematic mutation set PMID:24721214
- YPT35 (Ypt35p): null, systematic mutation set PMID:24721214
- YPT7 (Rab family GTPase YPT7): null, systematic mutation set PMID:24721214
- ZNF1 (DNA-binding domain containing protein): null, systematic mutation set PMID:24721214
- ZRT1 (high-affinity Zn(2+) transporter ZRT1): null, systematic mutation set PMID:24721214

Phenotype: utilization of nitrogen source: decreased rate (urea)
Parent terms: is a utilization of nitrogen source: decreased rate
